Organism: Homo sapiens
Source: ScType database
Tissue: Heart

Expressed markers (15):
- DNAH9 (dynein axonemal heavy chain 9)
- CLXN (calaxin)
- CFAP276 (cilia and flagella associated protein 276)
- ELF3 (E74 like ETS transcription factor 3)
- CFAP57 (cilia and flagella associated protein 57)
- SFTPB (surfactant protein B)
- SCGB3A2 (secretoglobin family 3A member 2)
- MS4A8 (membrane spanning 4-domains A8)
- ZMYND10 (zinc finger MYND-type containing 10)
- AGBL2 (AGBL carboxypeptidase 2)
- PIH1D2 (PIH1 domain containing 2)
- CP (ceruloplasmin)
- SFTPC (surfactant protein C)
- IL20RA (interleukin 20 receptor subunit alpha)
- MUC1 (mucin 1, cell surface associated)

Cell type: ELF3_AGBL2 positive cells, Heart
